Organism: Mus musculus
Source: miEAA, miRPathDB GO Biological process mature

microRNAs (5):
- mmu-miR-378b
- mmu-miR-206-3p
- mmu-miR-1a-3p
- mmu-miR-463-3p
- mmu-miR-151-3p

microRNA set: response to food
